Organism: Homo sapiens
Source: Harmonizome dataset DisGeNET Gene-Disease Associations
Set type: disease
Association: gene-disease associations curated from genetic association studies
Measurement: genetic association by data aggregation from genome-wide association and other genetic association studies

Genes (492):
ABCC6 ACOX1 ACSL4 ACTC1 ADAMTS17 ADAMTS18 ADAMTS2 ADAMTSL1 ADGRV1 ADORA2A ADRA1D AGBL5 AGK AKT1 ALDH18A1 ALDH3A2 ALOX5AP AMD1 AMMECR1 ANKRD11 ANTXR1 APH1B APLP2 AQP1 ARCN1
AREG ARID1B ARL6 ARR3 ASPA ASXL1 ATAD3A ATP6V0A2 ATRX B3GALNT2 B3GALT6 B3GLCT BAZ1B BBS1 BBS4 BCAP31 BCL11B BFSP2 BICC1 BLOC1S3 BMAL1 BMP2 BMP2K BMP3 BMP4
BMP6 BPTF BRAF BTD C12orf57 CABP4 CACNA1F CAMK2G CANT1 CASK CBS CCDC102B CCDC28B CCDC91 CCNQ CDC45 CDCA3 CDK13 CDKL2 CFAP418 CFH CFI CHD7 CHM CHMP1A
CHMP4A CHRM2 CHRM3 CHST14 CLDN16 CLDN19 CLIP2 CLSTN2 COL10A1 COL11A1 COL11A2 COL18A1 COL1A1 COL2A1 COL4A1 COL4A3 COL4A4 COL4A5 COL5A1 COL5A2 COL6A1 COL8A1 COL9A1 COL9A2 COL9A3
CPSF2 CREBZF CRYAA CRYBA4 CRYBB1 CRYBB2 CRYGC CRYGD CSPP1 CTNNB1 CTNND2 CTSH DAG1 DCN DEAF1 DENND1A DHX15 DKK1 DLG2 DNAJC21 DNALI1 DPYD DRD1 DSCAML1 DYNLT3
EED EFL1 EGR1 EHMT1 EIF2S3 ELN ELP1 EMC1 ENPP1 EPHA2 ERCC2 ERCC3 ERG EXOC6B EXOSC2 FANCI FBN1 FBN2 FGF10 FGF2 FKBP14 FKRP FKTN FLG FLI1
FLII FMOD FOS FOSB FRMPD2 FXYD2 FZD5 GAD1 GC GCA GCLC GJA1 GJA8 GJC2 GJD2 GLE1 GLRB GLUL GMCL1 GMCL2 GMPPB GNB3 GNPTG GOSR1 GPAA1
GPD2 GPR143 GPR179 GRIA4 GRM6 GSTO1 GTF2E2 GTF2H5 GTF2I GTF2IRD1 GTPBP2 GYPA HACE1 HADHA HAS2 HDAC8 HERC2 HGF HIF1A HOXA9 HS6ST2 HSPG2 HTRA1 HTT HUWE1
IFIH1 IFIT1 IFT122 IFT43 IFT52 IGF1 IGF1R IL10 IL27 IQSEC2 IRF2BPL IRX5 JAG1 JUN JUNB JUND KCNE5 KCNH1 KCNMA1 KCNQ5 KCNV2 KDM5B KDM5C KERA KIAA0586
KIF11 KIT KLHL7 KLLN KMT2A KRAS LAMA1 LAMA2 LAMA5 LAMB2 LARGE1 LIG4 LIMK1 LOX LOXL3 LPIN2 LRFN5 LRIT3 LRP1 LRP2 LRPAP1 LRRC4C LTBP2 LUM LYPLAL1
MAF MAGEL2 MAP2K1 MAP2K2 MAPRE3 MBD5 MBTPS2 MC1R MECP2 MET MINDY4 MIPEP MMP1 MMP11 MMP2 MMP3 MMP8 MMP9 MPLKIP MTOR MYC MYH11 MYO5A MYO5B MYO7A
MYOC NAV3 NCAPH2 NDE1 NDUFB11 NFIA NIPBL NONO NOTCH2 NPLOC4 NRAS NSD1 NSUN2 NT5C2 NT5DC1 NT5E NTM NTRK2 NYX OAT OCA2 OPN1LW OPN1MW OPTN OTC
P3H2 P4HA2 P4HB P4HTM PACS1 PACS2 PADI1 PAX2 PAX6 PCYT1A PDE11A PDIA2 PDZD7 PHEX PHIP PHLDA2 PIK3CA PIK3CG PIK3R1 PLK3 PLOD1 PLOD3 PLXNA2 PML PMM2
PNPLA2 POGZ POLR3A POLR3B POMGNT1 POMK POMT1 POMT2 PPARA PPP1R12C PPP2R5D PRDM5 PRIMPOL PRKAR2B PRSS56 PSMC1 PSMD10 PSMD12 PTEN PTGFR PTPN11 PTPN23 PTPN5 PTPRD PTPRN2
PUF60 PXYLP1 PZP RAB8A RAD1 RAD21 RAD51 RAD51B RAI1 RARA RARB RASGRF1 RBFOX1 RBM10 RDH5 RDH8 RECQL4 RFC2 RGR RHOA RLF RNF113A ROCK2 RP1 RP2
RPE RPGR RPL10 RSRC2 SAMD5 SCO2 SDHB SDHC SDHD SEC23B SENP6 SERPINF1 SERPINI2 SETD5 SFRP4 SH2B1 SHISA6 SIM1 SIRPA SIX6 SKI SLC12A6 SLC25A12 SLC25A4 SLC2A10
SLC30A10 SLC39A5 SLITRK6 SMARCAL1 SMC1A SMC3 SNTB1 SON SOX2 SOX5 SP1 SPATA22 SPTBN1 SRC SRPK2 STAR STAT3 STIM1 STRN4 TACC2 TAF1 TBC1D24 TBL2 TCF20 TCF4
TCF7L2 TEAD1 TEX28 TFAP2A TFAP2B TGFB1 TGFB2 TGFBR1 TGIF1 THOC1 THOC6 THRB TIMM8A TIMP2 TIMP3 TJP2 TMED5 TMEM94 TMTC3 TRAF7 TRAPPC11 TRIM8 TRIT1 TRNT1 TRPM1
TSPAN10 TTC21B TTN TUB TULP1 TWIST2 TYR UBE3A UBE3B UCHL1 UMODL1 USH2A USP9X VARS1 VCAN VDR VEGFA VIP VIPR2 VPS13B WAC WDHD1 WDR19 WDR35 WHRN
WNT2B WNT7B XYLT1 XYLT2 YME1L1 ZBTB38 ZC3H11A ZC3H11B ZEB2 ZMAT4 ZNF285 ZNF292 ZNF408 ZNF469 ZNF536 ZNF644 ZSWIM6

Gene list: Myopia
A refractive error in which rays of light entering the EYE parallel to the optic axis are brought to a focus in front of the RETINA when accommodation (ACCOMMODATION, OCULAR) is relaxed. This results from an overly curved CORNEA or from the eyeball being too long from front to back. It is also called nearsightedness. (Experimental Factor Ontology, EFO_0003927)
Link: https://www.disgenet.org/browser/0/1/0/C1449744
